cellular response to transforming growth factor beta stimulus
Xenopus tropicalis, Gene Ontology annotations

Any process that results in a change in state or activity of a cell (in terms of movement, secretion, enzyme production, gene expression, etc.) as a result of a transforming growth factor beta stimulus.

Identifier: GO:0071560
Synonyms: cellular response to TGF-beta stimulus; cellular response to TGFbeta stimulus
Parent terms: is a cellular response to growth factor stimulus; is a response to transforming growth factor beta
Child terms with annotated genes: transforming growth factor beta receptor signaling pathway (28)
Aspect: biological process
Evidence codes: IEA electronic annotation; ISS sequence or structural similarity

Genes annotated directly (3):
- zfp36l2 (ZFP36 ring finger protein-like 2): acts upstream of or within, ISS
- wwox (WW domain containing oxidoreductase): acts upstream of or within, IEA
- map3k7 (mitogen-activated protein kinase kinase kinase 7): acts upstream of or within, IEA

Further genes annotated to more specific terms (28):
smad2, acvrl1, gdf11, tgfb1, LOC101730723, smad4, mstn, vegfd, itgb5, ltbp3, smad3, mstn.2, tgfbr1, smad9, zyx, tgfbr3, foxh1, LOC100491539, nlk.2, wfikkn1, wfikkn2, bambi, smad1, acvr1, LOC100485348,
tgfb2, ltbp1, gcnt2.2
